Sleep Paralysis
Homo sapiens, Harmonizome dataset DisGeNET Gene-Disease Associations

Link: https://www.disgenet.org/browser/0/1/0/C0456511
Set type: disease
Association: gene-disease associations curated from genetic association studies
Measurement: genetic association by data aggregation from genome-wide association and other genetic association studies

Genes (11):
COMT, GNAO1, HCRT, HLA-DQA1, HLA-DQB1, HLA-DQB2, HLA-DRB1, HTR2A, PER2, RBM45, REM1
